microRNA set: response to iron ion
Species: Homo sapiens
Database: miEAA, miRPathDB GO Biological process mature

microRNAs (18):
- hsa-miR-556-5p
- hsa-miR-145-5p
- hsa-miR-550a-3p
- hsa-miR-429
- hsa-miR-376c-3p
- hsa-miR-20a-5p
- hsa-miR-34c-5p
- hsa-miR-200b-3p
- hsa-miR-200c-3p
- hsa-miR-935
- hsa-miR-206
- hsa-miR-494-3p
- hsa-miR-29a-3p
- hsa-miR-4272
- hsa-miR-34a-3p
- hsa-miR-200c-5p
- hsa-miR-153-3p
- hsa-miR-9-5p
